GO term: regulation of intracellular protein transport
Species: Candidozyma auris
Database: Gene Ontology annotations
Description: Any process that modulates the frequency, rate or extent of the directed movement of proteins within cells.
Identifier: GO:0033157
Parent terms: is a regulation of intracellular transport; is a regulation of protein transport
Regulates: regulates intracellular protein transport
Child terms with annotated genes: regulation of protein import into nucleus (4); regulation of protein export from nucleus (6); positive regulation of intracellular protein transport (9); negative regulation of intracellular protein transport (1)
Aspect: biological process
Evidence codes: IEA electronic annotation

Genes annotated directly (1):
- B9J08_000269: acts upstream of or within, IEA

Further genes annotated to more specific terms (10):
B9J08_001739, B9J08_001911, B9J08_002497, B9J08_003424, B9J08_003878, B9J08_004369, B9J08_005567, BCY1, RAS1, TPK2
